# GRB10

Organism: Homo sapiens
Source: miEAA, miRTarBase mature

microRNAs (50):
- hsa-miR-3613-3p
- hsa-miR-520b-3p
- hsa-miR-3666
- hsa-miR-19a-3p
- hsa-miR-19b-3p
- hsa-miR-548aj-5p
- hsa-miR-301b-3p
- hsa-miR-4433b-3p
- hsa-miR-335-5p
- hsa-miR-372-3p
- hsa-miR-548x-5p
- hsa-miR-130b-3p
- hsa-miR-4678
- hsa-miR-520a-3p
- hsa-miR-1245a
- hsa-miR-1468-3p
- hsa-miR-519b-3p
- hsa-miR-548ah-5p
- hsa-miR-519a-3p
- hsa-miR-1253
- hsa-miR-298
- hsa-miR-301a-3p
- hsa-miR-4477a
- hsa-miR-222-3p
- hsa-miR-570-3p
- hsa-miR-548t-5p
- hsa-miR-221-3p
- hsa-miR-199b-5p
- hsa-miR-454-3p
- hsa-miR-548aw
- hsa-miR-302d-3p
- hsa-miR-4311
- hsa-miR-302a-3p
- hsa-miR-877-5p
- hsa-miR-520d-3p
- hsa-miR-302e
- hsa-miR-302c-3p
- hsa-miR-548f-5p
- hsa-miR-520c-3p
- hsa-miR-130a-3p
- hsa-miR-519c-3p
- hsa-miR-548g-5p
- hsa-miR-373-3p
- hsa-miR-4295
- hsa-miR-520e-3p
- hsa-miR-8079
- hsa-miR-302b-3p
- hsa-miR-548az-5p
- hsa-miR-504-3p
- hsa-miR-3609
